Transcription factor: DLX6 (distal-less homeobox 6)
Species: Homo sapiens
Database: ChEA3 tissue library, lymphatic
Content: genes co-expressed with the factor in samples of this tissue

Co-expressed genes (300):
SCIN, KCNJ2, KCNJ15, MTHFD2P1, RPS6KA6, RP11-694O4.1, RGS16, BTBD9, PRRG3, NOG, HMGN1P14, LIN52, SPATA4, HIF3A, LCMT2, NCALD, GREM1, RP11-154D6.2, ZNG1E, GBP1P1, MAFF, WIPF3, SLC25A48, TNFSF13B, ST8SIA1,
RP11-24B13.2, ZNF688, SENP5, MYOG, VLDLR, MAST4, NEK8, LIPH, GTF2IP13, MARCHF6, SUMO4, MARVELD2, CD47, SHOX, ZNF302, MIXL1, AC006509.7, SLC60A2P1, LYPD4, GTF2H5, LRTM1, AC000367.1, USP8, MLLT3, TRIM13,
HS3ST1, APOBEC3D, RHOXF2B, IL17RE, EEF1DP3, YIPF4, UBE2N, CCDC170, PLEKHA3, NR6A1, HSPA4, NEUROD2, SINHCAFP3, CFAP251, MYADML, FAM107A, FGF23, RP11-113I24.1, CACNA1A, NTNG1, BTBD7P1, BROX, RP11-628J14.1, KLLN, LRRC4C,
HNF4A, PPM1N, RP11-217O12.1, LMOD3, SENP7, RP11-38O23.4, NABP1, KCNJ3, RP11-673D15.8, VRK3, CTD-2290C23.1, ENPP1, OR7M1P, GALC, RP5-837I24.1, ZNG1C, TMEM229B, TTPAL, LEKR1, RP11-51L5.5, TTLL10, HTATSF1P1, TMEM216, RPL23AP46, B3GNT7,
AC107983.4, RP11-1109M24.13, SCYL3, ZNF81, MTCYBP3, PAN3, RIN3, RPL7AP60, TAF1A, RP3-497J21.1, CARMIL1, CTD-3214H19.4, PIGM, CTD-3148I10.9, BANF1P3, TUBGCP4, CSTF1, FARS2, PLEKHF1, ST20-MTHFS, AC107982.4, TRGV9, CALHM2, DCUN1D1, AL078584.1,
ARIH1, SPINK2, MTMR8, ELAPOR1, RARG, RAB11FIP1, DACH2, AMFR, MTND2P8, PLEKHN1, BCAS1, BTN3A2, PM20D1, FUT7, CATSPER1, SPTSSB, SRGAP3, RP1-309K20.6, AXL, TBC1D31, TNFSF11, MTND5P2, LIF, AC006033.22, ZBTB8OSP2,
IL23R, CD200R1, RP5-1009N12.1, CRB1, IFITM2, SLC61A1, EFHC2, PRH1, IPCEF1, ACTG1P23, RP11-420H19.3, PPIAP7, ATPSCKMT, TRDC, TMEM106B, RP11-556O9.4, GMFB, FAM120B, ATP5F1EP2, RP3-499B10.3, SF3A3P2, XCL2, HSP90AB4P, AC104978.1, IL4I1,
LST1, TRGC1, ARHGAP15, IFNL1, RASGEF1B, ZNF597, STAC, PTGDR, GNGT1, TIAM1, RP11-396M11.1, TBR1, CD300LF, TSPAN32, RPS3AP46, HEPACAM, RP3-522P13.1, CFL1P4, EXPH5, IFITM1, RPL7P49, TIMM50, COMMD4, RAD51L3-RFFL, AL513412.1,
RPL17P49, SNRPGP2, IL1R1, NFXL1, TADA1, RTKN2, DTX2P1, RPL5P13, MACC1, GALNTL5, RPL37AP1, AP000295.9, KRT86, CDC20B, SLITRK2, CYP24A1, RAB12, WBP1LP1, EIF4EP2, CARD9, PIGY, RP11-209A2.1, L34079.2, AC005336.5, RP11-624D20.1,
EMBP1, TRBVB, TXK, ASB8, PDE6G, KLRF2, TSPYL4, XCL1, UEVLD, ZBTB8OSP1, KIT, ZFP36L1, TAS2R43, B3GAT2, C16orf54, SMAP1, RPL15P3, RP11-15B24.5, AC002310.13, GLRX2, RP5-1163L11.2, PPP1R9A, FAM169A, GAB1, INPP4B,
ZBTB16, RPL31P33, EEF1A1P32, COL4A4, AC096949.1, YWHAEP7, CEP43, TNFRSF4, CMTM6, RP11-973N13.2, RP11-538P18.1, AC055733.1, RAPGEF6, LSM3P4, TDRKH, ZNF121, CEP83, NHERF1, GAPDHP28, EEF1A1P3, RP11-266L9.4, SH2D1B, GLIPR2, ZNF725P, EMP3,
MAML2, NHLRC4, MTND4P14, BCAS2P2, GIT2, AHI1, HYCC2, KBTBD2, RP11-40H20.5, RP3-323K23.3, SPDYE21, ATP5MC2P4, VWA5A, MTND6P18, AC021016.7, AC006014.7, RP11-718M20.5, BIN2, AC010412.1, AC022405.1, EFCAB8, CTC-273B12.7, CROT, PRAM1, AP000350.10
